Organism: Homo sapiens
Source: Orphanet rare diseases and associated genes

Associated genes (1):
- INSR (insulin receptor): disease-causing germline mutation(s) (loss of function), PMID:21869538 PMID:17201797

Disease: Rabson-Mendenhall syndrome
A subtype of INSR-related severe insulin-resistance syndrome characterized by intrauterine and postnatal growth delay, short stature, acanthosis nigricans, dental, hair and nail abnormalities, facial dysmorphism, organomegaly and major hyperinsulinemia with dysglycemia.
Identifier: ORPHA:769
Parent terms: is a Rare disorder with hypertrichosis; is a Rare insulin-resistance syndrome
